# JUN K562 HG19 (part 1 of 2)

Organism: Homo sapiens
Source: ChEA3, ENCODE ChIP-seq library
Content: genes bound by the factor in one ENCODE ChIP-seq experiment

Putative targets (3810):
EMG1, RBMXL1, TARS1, LRRN4CL, TPGS1, CRTC2, PDE4A, IRAK1, SGTA, TUT1, ZNF212, CNOT1, MFSD12, VIM, ZC3H3, ZNF419, LAP3, SLC39A9, DHX8, ZMIZ1, BACH2, SETD6, NUDT8, TMSB4X, HERC3,
ZNF582, PPHLN1, ICA1, PIGY, RFX3, PPP1R12C, IFT140, AURKAIP1, FBXO45, PLEKHH3, ZBTB43, WDR43, ZNF696, HMGB2, ABI3BP, FPGS, SSBP2, FDX2, CIPC, RPL22L1, MINPP1, GDAP2, DPP9, INTS7, METTL2B,
CASS4, PFKFB2, SLC39A13, BCRP2, WASHC3, COL6A5, RFC1, ZNF3, DAAM1, CAPN2, AIG1, SNAI3-AS1, MTCH1, MLEC, ATP11A, MIR3153, HACD2, SNHG7, GNL3, EEF1E1, RCE1, PDIA5, MRPS26, GOLGA2, SH3GL1,
LAMB3, RNU11, THAP7-AS1, KLC4, FBXL17, RANBP6, PMS2P3, COPS7B, PITPNA, COPS6, DGKE, NOP2, H2AC8, ACER2, RABGGTA, PI4KB, JMJD8, YPEL5, MELTF, BFSP1, ANTXR2, MFSD11, DNAJC1, VCL, DISP3,
ZBTB5, USPL1, PSMD4, TRMT6, ZBTB21, NOTCH2NLA, LSM5, IARS2, ZNF484, PLK4, KCTD6, CEBPG, ZNF26, SNORD74, PROSER1, WDR31, ATXN1L, EIF2B1, RBM17, FOXRED1, ERBB3, MIR3199-2, LRTOMT, GUSBP1, ATF6,
RPAP2, MCRIP1, PANK4, SNORA15, MYH10, SCAF1, PPP1R21, FAM117B, FAM3C, NSMF, WDR45B, GNB1L, SYT11, MIR4707, AP2B1, FZD4, NUBPL, OPA3, FKBPL, APLP2, PEX3, FAM149B1, ISG20, ZNF785, KDELR3,
APOBEC3B, DYNLT1, PARP2, RPS21, TNS2, RANBP1, MED24, RPL8, SP8, TXNL1, ULK3, TEFM, OAT, ARG2, SLC5A11, TRPM7, PRUNE1, NGLY1, PMPCA, CNOT7, FBXL6, SRSF6, MRPL20, ALG9, SYN1,
MVK, AKR7A2, NUP188, ATP8B3, SPRY4, ACP2, SNU13, TMEM101, NHP2, TTC1, SLC39A14, INO80B-WBP1, ZNF23, SLC75A1, LRIF1, PNRC1, SAFB, SNAP47, BOD1, GTF2E2, PARS2, SUMO3, CTSF, ZNF79, KCTD7,
COMMD3-BMI1, GPS2, RAET1L, ARHGAP1, PDCL, ZNHIT2, ELOB, SETMAR, BEST1, BICDL3P, TIPARP-AS1, ZNF37A, RNF216P1, EXOC2, UBE3C, TCEAL8, ING4, ACTR1B, TERF2, NPHP4, UBL5, NMNAT1, RTL8A, GSPT2, RPS6KA5,
ABCA17P, TMEM79, MORF4L1, NOP14, INTS12, CSNK1E, TRPV3, TXNRD1, NAIF1, PACRGL, TOM1, TGIF2, NARS1, CSTB, LINC00200, EIF3H, MMADHC, GAB2, ZNF593, EIF4A3, CD55, PSMD8, ITGB1, CCDC88A, UNC50,
CHTF18, MARCHF5, ENO1-AS1, MRPS11, SSR3, ZC3H4, FSCN1, ZSCAN30, DPP3, ZBTB37, ZNF460, ART5, SDF2, SMAP2, UVRAG, MRPL40, H2AC16, GON4L, CCDC169-SOHLH2, CC2D1A, TADA1, MIR3651, IFT81, RPS29, COG2,
KMT2E-AS1, RPA1, PTPN1, TRMT61B, PABIR1, PCM1, TPP1, NUDT13, TRIM8, SNORD78, RUFY2, TUBGCP3, PMS2, FBXO25, RLF, TRIM54, CPS1, PRR14, USP30, PNPO, MIEF1, CDT1, LIPT2, UBE2J1, BIRC5,
KANSL3, HPD, HNRNPF, EYA3, PRMT6, RHOT1, HEATR1, TOMM20, LZTR1, SLC25A23, F11R, ZNF335, TM9SF3, MLH1, HIGD1A, SNAR-G1, FZD1, TMEM184B, BOD1L1, MAP1LC3B, BORCS5, TTC28-AS1, DCAF12, HBEGF, LONP1,
SECISBP2L, KHDRBS1, FAM171A2, TRIM5, EIF1AD, SETD5, CLTB, TPI1P2, MAPK14, FOXP1, VTRNA1-2, RBL2, THOC6, EARS2, KCTD13, SNORD27, AP1M1, COQ2, STRADB, MRPL24, DNAJA1, CELF6, FAM24B, SAMM50, MRPL21,
ZNF678, NF2, PRDM10, UPP1, USP48, LRIG2, TGFB1, HSP90AB1, TM4SF19, ASPSCR1, RRP8, TMEM65, GPAA1, DNAAF19, PEX19, VTRNA1-3, INSIG1, CKS1B, PWP2, ULK4, EEF2, RPS6KB2, SAAL1, SRSF10, PGAP2,
NDUFV1, PSENEN, ZNF565, CUL2, TSEN54, HPGD, AMD1, IQGAP3, UBA52, AIM2, SKIL, BTG3, TRIM33, ARMCX3, OSBPL7, SP100, FBXO38, USP3, TTI1, BAGE3, SNX14, GALNS, HNRNPUL1, RPS6KC1, PTPN11,
PUS7L, DBF4, TATDN3, TNPO3, ZSCAN25, CARHSP1, TRA2B, MIR19B1, OLFM2, NDUFA13, POLDIP2, ZNF28, FTSJ1, LRRC40, RPS6KA3, TMEM175, GLI4, POLR2K, SHTN1, RGS10, JAK2, ZNF653, SSR1, MAD2L1BP, MBNL1,
TMPPE, PPP6C, KEL, XPC, CIAO1, EPM2AIP1, GHITM, BABAM1, ALG13, ALKBH7, CCDC121, LTV1, SLC25A36, DIXDC1, CHTOP, KLF11, DOLK, SLC9B1, KIF24, CDC34, ASCC1, CDA, DIAPH1, TRAK2, VTN,
NUF2, LYAR, ZNF614, SNRPD1, WASHC2C, RPS11, MRPS14, BTK, KIF21B, MBD3, MAP7D1, ATP2B4, CARS1, DPCD, H6PD, TOB2, SRPRA, TPR, EDC4, PET117, KLHDC10, PURB, RTL6, WDR24, MACROD1,
ZNF283, BLOC1S5-TXNDC5, CSNK2A1, ARFGAP1, PDIK1L, RNF43, DCAF16, NR4A3, BEX2, ABHD14A, ADPRS, MIR632, DLG4, MXD3, WWOX, B3GAT3, LIMK1, TBCCD1, VPS37A, ZMYM6, ZFAND2B, P4HTM, UTP23, SELENOI, CGB2,
DXO, SNRNP27, EIF4EBP2, RRM1, MRPL17, ANKRD18DP, DDIT3, TM9SF1, PPIG, FBXO7, SCLT1, RNASE7, RPL7, LSM11, H4C1, ROCK2, DYNC1I2, KHDC1L, MOB4, HELZ2, BRIX1, RNF44, CUL4B, POLH, P2RX7,
RSF1, PPARD, AIP, DNAJC9, PPIF, PTPRH, IDH3G, HMBS, IFITM1, MCPH1, MIR548H2, RAB12, FBXO46, GSTO1, SNRPG, GABARAPL1, ASNS, MAD2L2, SSX2IP, EVI2B, NBEAL1, SEC14L1, NEDD1, FBXW9, CHCHD5,
FAM53C, CHRNA9, IQCC, CCDC57, LRRC8E, POLA2, PHF6, POLG, UQCRQ, BIN3, BRMS1, PRAME, RHEBL1, RPS27, ERH, PARP1, EXOSC5, HMBOX1, SNORD77, RAC1, NAT10, TEF, RTN3, PKNOX1, RPL37,
GNPDA2, MTMR9, TRAPPC5, CARD8-AS1, EPB41, GLOD4, ABCE1, CERT1, MIR4505, MICALL1, UBE2T, RAP1B, ITGB3, MUL1, RFX1, STK38L, RP9P, ZYX, HCFC1, DMTF1, ERCC5, BCL9L, CCDC8, ATP6V0D1, PSMD10,
SPRY1, KPTN, GYPE, PTPMT1, TBL2, LTO1, SEPTIN1, ANKRD63, CYB561, ANG, ZNRD2, PXK, SYS1, CFAP58, C2CD3, HOXB7, PSMC5, NUP88, MIS18A, PSMB4, CHPF, COX8A, GNB1, MXRA8, CPSF1,
YTHDF2, STAR, ANKRD31, BDH2, EPCAM, H2AC4, MIF, ZNF706, SLC49A3, SAMSN1, ADAMTSL5, TEX38, API5, TBX6, CALR3, FAM89B, SACK1A, PCNP, ZNF691, PTRH2, SUB1, MEAK7, PRKAA1, CDC45, OBI1,
COX11, E2F6, SDSL, RHBDD1, SRD5A3, LMTK2, TMEM185B, CLSTN3, ST7-OT4, ABCD1, HLF, IQCE, MIR583, SARAF, GPAM, OSBPL11, OGFOD2, STX12, CLCN7, RHCG, DARS2, GOLGA1, PILRB, TM2D1, SRRD,
DHX34, UQCRB, RHOA, DCTN1, PMS2P4, OGDH, ZNF321P, PDCL3, POLL, JUP, TUT7, HJV, DCAF10, STARD7, SF3A2, GALE, RERE, MIR557, FIG4, SIK1, ASNSD1, FKBP5, GPX4, ZBTB4, CAPN1,
PCAT19, CDS1, WDR18, RPP38, ARC, KIF15, TMSB10, RPL36, N4BP1, RPS9, ZFYVE9, SMIM11, TTC5, THAP9, TBC1D13, TCF15, DUSP12, FIZ1, CCSER2, MYO18B, ABITRAM, HYAL3, RECQL4, KDM3B, CCZ1B,
UBE2S, NDUFA1, ERLIN1, TNPO2, JRK, SLC25A3, NR1H2, RSRC2, POLR1H, HECA, PRPF8, GSR, NFATC2, ZNF48, AUP1, ZBTB40, CAMTA1, DTYMK, MIR663B, AZI2, MTIF2, ROGDI, BTN2A2, ZNF276, C3AR1,
ENTREP3, CCDC146, SNX17, ANAPC10, RHBDD3, TNFAIP3, SSBP3, DNAJC8, THAP8, ZNF684, USP36, TMEM222, GARS1, FCRLB, UTP25, ZNF547, SRGN, XRCC5, WASF2, TCTA, LARS1, GEMIN4, COPS4, COXFA4L2, ZNF749,
CCDC14, CREBZF, BLOC1S5, CHMP3, PHC2, ZDHHC5, ETV5, KIF18B, KEAP1, CCDC124, KIF4A, CCDC12, TUBG2, ZNF394, KLF13, METTL18, GINS4, PPP1CA, GUF1, CYB561D1, ZNF281, SLC35A2, IMP4, PPA1, GCC1,
PPBPP2, LRRC46, LATS1, EXD1, ZNF37BP, ZNF426, PROS1, CA13, UTP14A, OSTC, BAG5, CYCS, ENDOG, PLBD2, POP1, NIPAL1, PABIR3, RHBDF1, TENT5B, DGCR6L, FLVCR1, MED4, PACC1, GPSM2, ELL2,
CCDC159, EIF2S2, RPIA, ANGEL1, SPECC1L, MED31, ATP1A1, AP1S1, OR8G2P, RPL26L1, XRCC3, FABP5P3, DHCR7, EDN2, CNDP2, CNNM2, SDHA, SEPTIN6, TMEM62, MAPK1IP1L, NOC2L, P4HB, RAB14, SMG5, BUD31,
MAPK7, PKN2, RPL11, HOMER1, GCLM, RNF7, KIF20B, SLC25A51, GET4, CHMP4B, PTGR1, SKP1, TNFRSF21, KRI1, PTPN23, ATL3, CAPZA2, FBXW11, GSK3A, ACTR8, TPGS2, SLC33A1, LAMP1, FRMD8, HES4,
MRTFA, KHDC4, GMDS, AMHR2, RBM15, RMND1, CGB1, SIK3, SNHG5, ATP5MC1, RHOC, DNAJB9, SEPTIN2, CREB3L2, SPI1, YES1, PLEKHG4, MRM3, MRPS17, WDFY1, FBXO5, EIF3F, SNORD25, RAPGEF3, XRN2,
DTWD1, MAX, U2AF1L4, CDADC1, EPS15, ZNF771, UBE2O, HOOK2, ANKS3, CBX8, RADIL, LRR1, MAPK8IP3, SEL1L, IP6K1, LMNA, MCEE, KDM5A, WDR3, SNORA60, PEX12, FEM1C, RANGAP1, ZNF700, FAM185A,
PRPF6, TUBAL3, HIGD2A, NAA16, ALKBH3, SLFN12, CIB1, DBF4B, CAMTA2, ARF4, SAT1, ZSCAN26, VPS37D, NDUFB10, BAGE, NDUFA6, UBA3, PSMC3, CRBN, ERLIN2, ACACA, PDXDC1, ZNF414, CDKN2D, UBE2F-SCLY,
PLEKHJ1, HERPUD2, CENPK, TM9SF4, FAM184A, MIGA1, S100Z, KTN1-AS1, SPMIP8, RNF217, PSAT1, MIR4659A, ZNF646, FTL, ZNRF2P1, NUP153, ZNF84, GYS1, TBC1D5, VPS4B, JUND, TMEM187, NDUFAB1, HLA-E, TXNL4A,
E2F1, CCT6A, EXO5, UFSP2, SLC45A3, SH3BGRL3, GOLM2, PTGR2, SNORD76, PSPH, INPP5B, GATC, FN3K, ALAD, LAPTM4B, UBB, PROKR1, ERBB2, ZNF815P, MIR3917, RER1, SPRR3, BIRC2, HS3ST3A1, XPO5,
SUN2, SCAMP4, LRRC8A, ZNF774, H2BC12, XPO7, CTC1, CTBP1, GRSF1, B3GALT6, TFCP2, PIGO, SFT2D3, GFM2, WASHC5, PAK1IP1, H2AC12, ATP5MK, FOSL2, DANCR, CDK5RAP2, KYAT3, CXCL8, CCAR2, VMP1,
MRPS18C, DYNLT2B, EXOC4, ITGAX, KDM2B, FAM120B, SPHK2, GOT1, BANP, GBP2, ZNF235, LSM10, MCM8, TRPS1, TADA2A, RAD51, ECE2, DHX36, DNMBP, NAT14, DENND5A, ITPR1, AMDHD2, METTL25B, ZCWPW1,
JMY, TFPI, TDP2, KLHL40, RBBP5, ITPKC, CNN1, EHBP1L1, TAF7, MIR192, STAG3L4, POU2F1, ALG10, PARN, DHODH, POLR2L, RIPOR3, PPP2CA, CCNDBP1, CORO1B, INO80B, FDPS, SRP68, G0S2, LETM1,
SMPD2, ZNF837, EIF2A, UBC, NDUFA2, PAF1, MMAA, GALK2, RCC1L, CNST, ROCK1P1, MYNN, FARP2, PCED1A, HSPD1, PDCD5, CLK2, TELO2, GCAT, ZNF266, ARNT, CIAO2A, SLC3A2, ZNF354A, MPV17,
CPEB3, MIR17HG, RNF114, PASD1, CPSF2, SDAD1, DNAAF1, ZBTB49, SNORD1A, LRRC59, ING3, MIR4645, RPL14, RABL2B, RHAG, KATNIP, SPRYD4, ANGEL2, STEAP1B, TLE2, ZNF341, RPL39L, DHX37, EPPK1, AAMP,
MIR718, ZFP91-CNTF, SMG8, KIAA1328, ESYT2, MIR4515, EPB41L2, DNAJC27, CRTAP, POLI, MTERF3, CWF19L2, BHLHE40, RAB3IL1, TRAPPC6A, PURG, MRPL45P2, TIPRL, MCOLN1, PISD, CCNL1, PPM1B, SPTA1, MED23, AKIRIN1,
WRNIP1, UBR4, PIP4P2, WDR19, DHX33, POFUT1, H3-3B, SMARCA2, CTSL, GDI2, TMEM179B, ENO1, ZNF417, WDR81, TBCC, AARS1, SEC13, RAD9A, RNF126, DMBX1, ZNF598, CCDC77, PNPLA6, ADAMTS6, SYNGR3,
MIR636, KISS1R, COMMD2, PIGM, SNORD114-21, CR1L, GTF3C3, SETD1A, ATP6V1F, CCDC126, ATP1B3, CCND2, CWC25, GCFC2, FANCC, CSKMT, NRBF2, CSTF3, CYP4V2, CCIN, RHOBTB3, DGUOK, SNX29, HBP1, SLC35E1,
CCRL2, PABPC4, SCFD1, MAPK8IP1, PFAS, ATG16L1, NUBP2, RUNDC3A, GCLC, TOR1A, GANAB, SLC25A45, UBXN10, RDM1, MYO9B, MAF1, DNASE2, SLC2A4, RC3H2, NSMCE2, AKR1C1, URB2, KIAA0232, UBE2L3, ZNF585A,
ZNF100, NFXL1, OXNAD1, FBXO42, THOC2, PAK6, KIAA0319L, BCAP31, MTHFSD, CYB5R4, SORBS1, CDC42BPG, KLHL15, COL7A1, ACTB, HMGXB3, MXI1, ATR, PPIH, UQCRC1, SEC11C, MZT1, STK17A, HSPA4, AGA,
BAGE4, SP2, TAF11, NCDN, NFIC, TBC1D15, CYTOR, RMDN3, H2BC18, MON1A, MND1, MIR3191, SLC26A2, MAPT, ELOVL5, GABPB2, APOM, SLC66A1, ST13, TOMM6, LRRC27, DLST, GATB, ZNF548, ABCA15P,
TAF1C, H2BC4, ZNF430, FOSL1, ZNF25, PRKN, CASTOR3P, CCDC15, HTT, YWHAH, ATP5ME, HMGXB4, TBCD, LDLR, SLC44A1, COG3, NOC4L, PPA2, EXOSC4, LRRC41, MKRN3, CRLS1, ISG20L2, GLMN, SLC35D4,
DDX27, MED16, PLCB3, G6PC3, C2CD5, MIR4301, ANXA2, TMEM161A, KLKP1, DDX59, ATMIN, TRA2A, SNORD75, DPH3, GOLPH3, MRPL44, TMEM9B, EME2, MIR3199-1, TSC2, SLCO4A1, SLC4A2, MIR611, LEKR1, TICAM1,
ZNF500, MAP2K1, TAC1, ZNF219, DCTN2, STMN4, TMX4, PPFIBP1, ENY2, KTN1, SCFD2, ZNF627, MDH1, CPTP, UFSP1, GINS2, SNORD44, ZBTB7B, POLR1D, ZNF81, H4C5, GTPBP10, HSBP1, XTBD1, ZNF843,
RBM3, UBE2W, ZNF143, ADNP2, S100A1, ABCA8, ZNF668, SCNM1, AHI1, KLHL6, INO80, SNRNP35, SH2D5, AQP10, KIAA0586, SNORD30, ENDOV, HADHB, TYW1, TIMM8A, TIPE1, MIR3926-1, RPS16, MILIP, RAB8A,
TBC1D25, KDM1A, RPF2, INTS1, PSMA3, USP8, DIAPH3, SLC39A1, SULT4A1, FBXO48, PDZD7, YWHAG, COQ7, SLC6A9, IMPACT, MED29, GOLGA5, SPTAN1, SIL1, SMG9, ANAPC2, RAET1K, WDR70, KLF10, KRT18,
XRCC1, ACTR10, ZC3HC1, NUP54, COQ4, PABIR2, MIR4453, S100PBP, TMEM39A, ZNF33A, HMG20A, MRPS7, CCDC71L, BAG3, CHFR, ZNF140, TNFRSF18, GARIN2, DENND4B, RAD51AP2, MORN1, PPP2R5B, PDSS2, GPR85, NUP210,
PRKAR1B, ATG5, MORN4, SLC25A16, TPT1, ARIH1, FADD, ALKBH4, SLC25A10, IRF9, IPO8, ACY1, NLRX1, IRX5, APOBEC3C, RAD1, FAM86DP, HCFC1R1, LYPLA2, PSMG3-AS1, LINC00111, ACAP3, NME6, WNT5B, DNAJB6,
ECD, AQP8, MIR320A, METTL2A, BLMH, DISC1, ADI1, TNFRSF19, ARRDC4, NFE2, ATP5MG, MIR92A1, HOXB9, PACRG, TAL1, LINC00240, MZT2B, SAGE1, ARFGEF2, SNORA26, TSC1, ST7, GPT2, EIF6, CMTR1,
KCTD5, PXYLP1, SCN9A, KIAA0513, RRP1B, TIMM10B, TRUB2, UBAP1, SLC60A2, PGAP3, CLCN6, DHRS1, MYL12A, ABHD2, FGD6, REXO2, ABHD5, NCBP2, FAM131A, SFXN3, ARID3B, VWA5A, IPO4, CRNDE, VPS4A,
CAPZB, TMED1, LASP1, TIMM44, MGST2, H2AC14, E2F8, SAMD9, ARRDC2, SNHG8, CUTA, PIAS3, GABPB1, ADGRG3, JADE1, AMFR, RNF139, ATP9B, SOCS3, SYP, KIF2C, APBA3, TMEM151A, EMC1, SNRK,
OLMALINC, GOT2, PLOD3, TRIM25, EID1, RPAP1, VAT1, CABIN1, HELZ, HIF1A, SKAP2, XRCC2, SYPL1, GABRQ, ZNF324, STRAP, LATS2, ERI3, STOML1, MAN1B1, KATNA1, GBE1, HCFC2, DUSP10, LINC00526,
IARS1, DNAJC17, ITIH4, GUSBP11, SLC35E2B, TOMM40, WDR53, GFER, IL23A, NUMA1, DDX42, EXD3, AMN1, ANKRD42, MXD1, UXT, MAML2, RO60, MAP4K5, UBXN8, IGF1, AIMP2, CALCOCO1, GRIN3B, ATN1,
PSMD6, SYTL1, MNT, ZNF12, XPO4, DTL, FOXRED2, MRPS10, CWF19L1, MAPK6, APLF, MIR18A, RNF216, NTHL1, PCSK7, UBAC1, MOB3A, SLC25A40, SRP72, RABIF, UBA6, PEX7, GTF2H3, FBXO34, FRG1BP,
ULBP2, SDF4, DHRS12, EGFL7, H2AZ2, SHC1, STMN1, CEP97, IMPDH2, TTC16, RAB5C, MED15, CCDC169, SNAP29, TMEM11, COMMD9, GLRX, AAK1, LGALS12, GTPBP2, MCIDAS, RPL26, CBX6, H4C2, KRT8,
ADAT3, RPS2, MIR4469, EHMT1, ORMDL3, RAD51B, TAGLN2, IPO13, GFI1B, SPR, EAPP, TLN1, TNFAIP1, MED17, LLGL2, ALDH4A1, CACYBP, SLC6A6, CCDC180, ATG9A, TDRD7, SLC31A2, FOSB, MAP2K7, SLC35H1,
EFTUD2, UBXN1, SCARNA2, SPEF1, SNX18, DAPK1, DYNC2I1, COPS5, LARS2, CD2BP2, EHD3, SFXN2, NDST2, SIRT6, GPR3, MAP4K2, ZFYVE27, MKRN2, ZFTRAF1, TMEM203, GPN3, TMEM144, RBM6, ACD, SERPINB1,
MATCAP2, SMARCA5, TRIB2, UFD1, MIR1538, PMFBP1, LSM3, PRNP, MAST2, GARIN5A, SLC31A1, UBE3B, SMS, SNORD83A, TEX10, IK, SUMO1, CUL9, TMF1, CTNNB1, RFNG, AKT1S1, BCKDK, XPNPEP1, GRIPAP1,
SEC16A, SLC7A11, FBXL9P, SF3A3, ARL2, MBTPS2, NUDT18, MRPL50, IL32, FRG1, SNORD1B, ANKRD37, TTC14, ECI1, KRTCAP2, RAP2B, SURF6, KIF23, FASTKD5, CYP51A1, FAHD2A, SYMPK, ARMC1, RPL18, SNHG15,
ERO1B, SLC25A12, TBC1D14, MTCH2, RABGEF1, ZFAT, HSCB, ATP5F1D, GBA1, TXNDC12, RAB11FIP1, UBXN4, CENPE, SNORA14A, RBM22, RPP14, HAT1, SGMS1, VPS13D, WFDC3, TMUB1, METTL14, KIR3DL3, ISCA1, TMEM128,
BAZ2B, UBE2F, PGPEP1, TCEA1, RPS7, NSL1, SLC71A2, AANAT, SH3GLB2, PIM3, XPOT, POLD4, RSRC1, STMN3, STXBP3, SLC10A3, H2AC15, ZNF205, CTNNAL1, TIMM22, MAFK, HLTF, SLC52A2, DAPK3, MGAT4B,
RCAN1, ABHD17B, TNFRSF9, TMEM115, FRS3, ZNF292, FLVCR1-DT, SNORD5, FADS3, SNORD29, FBXO28, PPIL2, ZNF197, PARL, SWI5, UBR2, GPAT4, ALKBH8, SLC7A5, POLR2J4, USE1, H2AC20, MLX, BCDIN3D, SH3BP5,
BRAF, STK25, ZNF354B, NOP16, CBX5, RUSC1-AS1, VPS29, UVSSA, SLC12A4, H4C12, NOLC1, RBM48, CTNNA1, TTK, SLC38A1, FLACC1, RAB30, CASP9, MED20, ZRANB2, COMMD4, GNB4, EIF3J, GDF9, TRNT1,
ZBTB41, TAB1, PRC1, COX16, SPRR2D, ZNF628, WASF1, RPAP3, ERI1, SNHG9, TIMP1, ARFIP2, ODF2, UBFD1, DAP, ACBD6, TIMM13, CCNI, INTS6L, EXOC8, ECH1, PCOLCE2, PGS1, ELMOD3, DUS1L,
SYVN1, PNPLA4, ZNF554, CANT1, WDR62, BET1, COPS7A, FN3KRP, MNX1, GMPPA, DFFA, HS3ST3B1, CTTN, PSMG4, MIS18BP1, MKNK2, PDXK, MLF2, TRAPPC2L, RAD51D, SLC20A1, METTL3, RMRP, ZNF707, PUSL1,
HIRIP3, DNAJC11, RHOB, ZNF182, PYCR1, ANLN, KCTD20, AP5Z1, DDI2, PRSS21, SERINC3, TMEM208, ZBED8L, ZNF121, SSNA1, EIF4G1, ZNF133, SEMA4B, GLUD2, SPOP, CAMLG, SYCE2, USF1, CXCL3, PRDM4,
WASL, CLU, DOCK7, CTNS, ZNF184, PHF19, LIN54, RHOQ, BEX4, RPS15, AMZ2, UQCRFS1, TJAP1, ZSWIM7, RBMX, ARFRP1, KAT8, PAIP2, FTH1, TOX4, PTPN21, CITED4, CENPN, SLC25A32, EIF1
